Organism: Homo sapiens
Source: Harmonizome dataset GDSC Cell Line Gene Expression Profiles
Set type: cell line
Association: gene-cell line associations by differential expression of gene across cell lines
Measurement: gene expression by microarray

High expression (340):
GDF5, SRY, GLRA3, COL26A1, RIN1, EXTL3, MEGF6, LRP1, CMKLR1, PLEKHA4, FOXC2, MGC4859, GRM6, NBL1, PDE1C, SNED1, STOML1, FEZF2, ESRRB, NUDCD3, PHKG1, CAPZB, ARHGAP10, ZNF226, NFIX,
ZHX3, HNRNPUL2, CASKIN2, SRP14, RGS3, PHLDB1, DPF3, POM121L9P, SOCS5, SYNJ2, LIMK1, MICALL2, BGLAP, PLA2G2F, EFEMP2, IFNAR1, GLIPR1, TSPO2, ZNF444, ASIP, ARHGAP35, KCNG2, GPR32, IL25, CLDN17,
CLCNKB, ZNF688, ANGPTL3, PTN, EPO, KDM8, SLC5A5, SLC25A42, IFT54, OR3A3, C1GALT1, DAPK2, VCAM1, TRPC2, FXYD1, CD248, GNG13, CETN1, SCT, HTR2A, F2R, EMILIN1, RFX1, NPFFR1, HMGCL,
HCFC2, PRG4, RAB13, HTR3B, ATP8B2, LOXL1, H6PD, FCN2, GREM2, SYT12, STX1A, CNOT4, COL1A2, H3-4, EFR3B, HIPK2, CDK5RAP2, PYY, DRC4, PDYN, KANK2, ELL, SKP1, ENG, EPN1,
SSH1, ODAD2, ZNF587, ABCC1, FOXH1, SLC34A1, HCG18, ZYX, MMP16, TNS2, MYH11, GTF2H3, CLDN11, ATF7, MAP1B, IGFBP4, FRMD1, HECW1, TEX12, ASPN, CALY, RFX2, COLEC12, OMD, CDKL5,
CABIN1, NPFF, RCAN2, PKNOX2, CELA3B, ELN, MATN1, COL6A1, MED26, ERLIN2, BGN, HGF, CD82, MLLT1, SOD3, PTGIS, IDUA, MS4A12, PPFIBP1, FMNL2, PCOLCE, OPA3, CHMP6, QSOX1, CDH11,
KCNA4, NTRK3, HUNK, AQP5, C8B, TRAF2, GNA12, DDO, HTR4, OR2B2, DPT, CIC, EGR3, ANPEP, PLA2G4C, ITGBL1, FKBPL, UBA7, MTNR1B, NUCB1, PYGO1, IL22, TSPAN5, PCDHA3, SDK2,
WDR25, TPM2, CPNE6, SHROOM2, STK11, NRG2, AIPL1, IGFALS, ZNF701, LIF, PLPPR2, ISLR, LAMA4, RABAC1, CAVIN1, IL3, CD1B, MAP2K7, KRT8P12, AP5Z1, CD63, PDE5A, NOVA2, CACNA1E, FOSB,
GJA8, COL14A1, KCNK3, FGF7, TTC12, ZNF221, RBPJ, MYH2, SEC14L3, NEUROD4, DDX19A, ARPC4, MSH3, BPI, ART1, PLAG1, THY1, SDK1, CINP, SPG7, MOG, MEGF8, PRSS50, CACNA1A, BDKRB2,
TMSB10, SELE, GHRH, MMP2, XPNPEP2, CORO2B, DST, VEGFC, GPR107, AK1, LIPF, COPS8, FBXL18, MRC2, ZNF329, GPR17, ADARB2, SNRNP70, SLC38A12, C9, HHAT, ADRA1A, KLF10, KLHL27, SHPRH,
NLGN3, ROBO3, FGF5, PTX3, HSPB7, USP4, TRIM46, SERF2, HTN1, MAP1A, TGFB3, BDKRB1, RNF126P1, MAP4, RPS6KA2, KLHL1, ACRV1, PLK3, MTRF1L, RGS4, MYLK, EVX1, RBFOX2, EDNRA, ABCA8,
EFCC1, OR5I1, ZNF358, BCL7C, PDGFRA, OAZ2, KCNN4, ROBO2, ZBTB7A, TMEM163, HCRTR1, DIAPH3, MPG, CD163, PLSCR4, HAAO, ASH1L, FLT3LG, APOBEC2, KPTN, DAB2, ABCB8, GRM4, PDE3A, WWTR1,
ALG12, MYL6, FCAR, ELOB, NPTX1, SCNN1G, CCDC85B, TNMD, GOLGA2, MXRA5, SLC26A4, CHRM4, SVEP1, CTNNA3, PTGDR2, CYP2A6, CCL11, UBTD1, ZNF747, SYNC, VAMP3, RHO, PSD3, G6PC2, SIK2,
SIX1, CSDC2, CH25H, TADA3, SOCS1, CYP3A4, FLNA, PKD1, ARHGAP22, GNLY, PIK3R5, PTK7, KLC1, GML, FBN1

Low expression (195):
SNX16, SLC25A28, PELI1, ANAPC1, CLEC16A, INSIG2, TMEM41B, PAFAH1B1, VDAC2, MIS12, HSPD1, AHCY, HSPA14, GPN3, AIFM1, CCT4, METTL4, PRPF39, H2AZ1, FNTB, PIGL, STAU2, DCK, RPA1, YIPF1,
DCLRE1A, AK2, UBA6, ORC2, HERC4, BUB1, CUL2, ANKZF1, ALG6, UXS1, UBE2Q1, SCGB2A2, LYPLA1, ANKRD40, VPS26A, TOLLIP, SMNDC1, ASCC1, GHITM, PLAGL2, HNRNPF, TMEM70, CREG1, LIAS, ADNP,
SLBP, TIMM23, RPS6KA1, C1QBP, MRPL17, PRDX3, OR7E156P, PASK, PPA1, FER, NHERF1, ATP5F1C, PIK3C2A, PCMTD2, TDRKH, ARHGEF4, TTC19, RWDD2A, CHD1, LYN, LAP3, PCBD1, RPS27A, PPP2R2D, NAE1,
ANKHD1, RASA2, PCCA, RPS6KA5, RBM39, SLC25A5, DDX21, ANKS1A, TAF4, RABGGTB, WWP1, SLC29A3, CAB39, FBXO34, IKZF5, MARCHF5, PSMA1, STIM1, METAP1, CDT1, CD2AP, GET1, NXT1, MTFR1, TSPAN14,
WAC, L2HGDH, NOLC1, MRPS16, TRIM13, ADIPOR1, ZNF706, FASTKD1, CYB5R4, CEP85, PGD, GDI2, NFS1, PPIF, GTPBP4, TUBD1, TDP2, MED9, HSD17B6, ABI1, CRHR2, CHAF1B, GMCL1, PRKAA1, NT5C,
PRIM1, TGDS, CHUK, TSN, NR2C1, HSPE1, CDADC1, PRPSAP2, TM9SF3, LOC202181, H2AC25, BTAF1, METTL16, SNRPB, KSR1, ZDHHC6, MCM10, TFAP4, SINHCAF, POGK, ZDHHC11, LSM14B, MDH1, MTX2, SENP2,
DLEU2, CLDND1, ATP6V1G1, SAP18, CHEK2, ASXL2, OSGEPL1, LAMTOR3, PPP4R3B, SHLD2, ATXN2L, DNAJC1, MRPS30, INPP4A, NIF3L1, ETFA, PRKAB2, UBE2D3, RNF103, ME2, BUB3, DPM1, ZNF250, NDC1, COPS3,
SMYD3, SAA4, MTF2, NDRG2, SDHB, TM9SF2, PIK3R4, POLI, BRIX1, ADORA2A, POLR2B, CSE1L, YWHAH, PUM2, PCID2, GLUD1, CDK7, CDH19, EIF2AK3, MMRN2

Gene list: YH-13
